# TSC22D1 (TSC22 domain family member 1)

Organism: Homo sapiens
Source: ChEA3 tissue library, muscle
Content: genes co-expressed with the factor in samples of this tissue

Co-expressed genes (300):
RSPO3 FOXJ2 PRKCH RXRG ATP1B1 YPEL2 HDAC5 RBM38 CNST HPN SCMH1 ERMP1 TAFA4 CDKN1B PANK1 KCNQ5 MITF MARCHF6 HEY2 DPF3 ALKBH5 FBXO21 MLIP FBXO42 MN1
RAB5B RHOT1 EGLN1 SATB1 AGO4 PNRC1 SLC7A2 TBC1D4 ADRA2B WASL KIAA0232 PPP2R5A RAVER2 ENTREP1 PPP1R3B RBM24 ALDH6A1 RHOQ PLA2G12A VWA8 AUH CPEB3 AFF1 ZFPM2 UBE2G1
RPRD2 EPHX2 MPPED2 EPS15 KIF13A TMEM245 ATP2A2 RERE RCAN2 LMTK2 AC013461.1 QKI ATP5F1A RNPC3 GAB1 FBXO34 CRY2 FOXH1 SH3RF2 FOXJ3 DAB2IP RCOR3 ATXN1 USP25 UBR3
SDHA SESN1 TOB2 PDK1 DCAF5 PLCL1 DCAF8 DOK4 CELF1 OSBPL11 MTUS1 SEC24B RNF150 ZNF33A GPATCH8 CAP2 HSF2 PDLIM5 PAIP2B OSBP IDE RAB21 HCN1 CLPX ZNF592
USP30 AMHR2 DEPTOR PHF10 LGR5 LDB3 ZER1 C1orf21 DYM CRKL C22orf39 SOBP RASL10B NFATC1 ACSF2 PYGO1 JPH1 MTARC2 MYLIP ZBTB44 ZNF671 CS TRAPPC9 AXIN2 BICRAL
KDM4B CCDC85C UNCX MADD ALDH4A1 NFYB ZHX2 RMND5A AHCYL2 HSDL2 MYOM1 VLDLR LRPPRC CIPC MTMR10 MLYCD NXN PPM1A ACSS2 FHIP1A INPP5A USP13 FBXL17 PRUNE1 PIK3CB
TMOD1 REV1 TNRC6C AP3S2 PDE7A ATP1A2 PPM1B C10orf71 GHR ASB8 LNX2 MKRN1 ACTN2 LONRF2 ZNF517 IKZF4 GPD1L SETBP1 TBKBP1 MAVS PLCL2 SLC25A27 RRAGD TARS3 INSR
PER3 TXLNB NEO1 NNT SLC12A6 SVIL FOXN3 SMYD1 MEF2A ALDH5A1 EZH1 ATE1 SYNPO KPNA3 PPTC7 ZNF710 CCSER2 CEP68 RPRD1B CLDN19 CLCN4 DGLUCY SMAP1 AMPD1 PRKAB2
DAPK2 AMT PATJ CNOT4 ART3 IL17D IQSEC1 LDLRAD4 PPP2R3A ZXDC ESRRG FYCO1 ZYG11B RCSD1 DCAF11 CTNNA3 MXI1 NFYC UBE4B ZFAND5 SMAD4 PCSK6 PPARA OAZ2 KLC4
LRRC2 TMLHE GPI PCMTD2 SP4 IDH2 TFEB GCFC2 ADHFE1 MVB12B BCL7A MSL2 NAA30 BZW2 MARF1 RADIL ACADL SPEG VAPB PHKB MINDY1 KLHDC2 MYL3 ZNF532 THRB
KANSL3 SNTA1 CHDH KLHL14 PHKA2 SLC49A4 PPP1R13B EPB41 ELF2 ZNF853 RNF146 MIB2 ISOC1 GPHN ATP5F1B ABCG1 TXNIP WNT11 USP28 CHRNA10 RC3H1 UBE2QL1 WWP1 ZCCHC2 HID1
SAP30L TNKS2 MOB3B PRKAA2 DLAT RORA KDM3B STARD7 KLHDC3 PIP4K2B OGDH PGM1 PRSS44P ASB15 KIAA1217 JPH2 BCL6 NR3C2 MED14 EIF4E3 SLC47A1 F11R ALDH2 ZBTB16 HECA
